Organism: Homo sapiens
Source: Probes & Drugs

Targets (14):
- CNR1 (cannabinoid receptor 1): biochemical pActivity 7.97; cellular pActivity 8.18
- CNR2 (cannabinoid receptor 2): biochemical pActivity 8.52
- DRD5 (dopamine receptor D5): biochemical pActivity 6.15
- GPR119 (G protein-coupled receptor 119): cellular pActivity 5.5
- GPR183 (G protein-coupled receptor 183): cellular pActivity 5.45
- GPR35 (G protein-coupled receptor 35): cellular pActivity 5.27
- HTR2A (5-hydroxytryptamine receptor 2A): biochemical pActivity 5.58
- HTR2B (5-hydroxytryptamine receptor 2B): biochemical pActivity 6.22
- HTR2C (5-hydroxytryptamine receptor 2C): biochemical pActivity 6.5
- OPRK1 (opioid receptor kappa 1): biochemical pActivity 6.3
- OPRM1 (opioid receptor mu 1): biochemical pActivity 5.5
- SLC6A2 (solute carrier family 6 member 2): biochemical pActivity 5.6
- SLC6A3 (solute carrier family 6 member 3): biochemical pActivity 5.46
- TMEM97 (transmembrane protein 97): biochemical pActivity 6.29

Compound: TC-C 14G
